Gene list: PLXNB3
Species: Homo sapiens
Database: Enrichr library Enrichr Submissions TF-Gene Coocurrence
Set type: genes that most often occur with a transcription factor in gene lists submitted by users
Resource: http://amp.pharm.mssm.edu/Enrichr

Genes (299):
AHNAK2, RAP1GAP, TIMP1, SERPINE1, TNS1, MYRF, MAG, CDKN1A, JUN, ITGB4, RHOB, COL9A2, NRP2, MGP, PPP1R1B, MT2A, PTGDS, AHNAK, BCAS1, COL27A1, COL5A1, IGFBP6, ATF3, LPAR1, GSN,
PLOD2, SELENOP, CKB, FN1, COL5A2, FGFR1, ANK1, PLPP3, PLTP, COL1A1, GASK1B, CDC42EP1, PPFIA4, ALCAM, CYP1B1, HOOK1, SPP1, SYNPO, DYSF, IGFBP3, FANCA, IFIT3, SRPK3, CSF1, CSF1R,
PKN1, CCN2, TSPAN2, EFHD1, PLP1, ERBB3, NOTCH3, SGK1, PLXNB1, COL9A3, HOOK2, ALDH1A1, SLC7A11, PLAU, ADGRG1, CD9, EPHX1, NOTCH1, HSPG2, ADAMTS4, PMP22, CMTM5, CSPG4, APOE, GPRC5B,
DPYSL3, CCDC80, PHLDB1, ITGB8, FCGRT, CHD6, FOS, MMP15, MLF2, EGR3, MRC2, SORCS2, GPR37, NRCAM, COL7A1, SFRP1, AURKB, GALNT6, LRP1, ANLN, CA2, PXDN, CRIP2, NPPC, THBS2,
COL4A2, RASSF2, MCAM, EGLN3, TPPP3, NDRG1, ENPP2, ASPA, GAS7, PGF, FA2H, THBD, ID3, S100B, PTGS2, ADAM19, CLU, PIGU, L1CAM, TGFA, PDLIM4, PRG2, ARRDC3, EGR1, TTYH1,
FLNC, CXCL10, RGS16, ADAMTS1, LRIG1, ITM2C, LGALS3BP, ADM, ID1, SLC6A8, CADPS2, PLEKHB1, IFITM1, HFE, SGK3, PTP4A3, SMIM29, SDC3, SH3TC2, SOX8, DAAM2, IGFBP4, SEMA6A, HMOX1, TXNIP,
PRSS23, IER3, CDKN1C, COLEC11, ABCA2, HHAT, ITGA6, HTRA1, AXL, SULF1, NFASC, ENO2, CD82, LGALS12, F2R, PLLP, SPARC, SYTL2, ENPP6, MOG, OLFML3, GPC1, GPNMB, PLEKHH1, CEBPD,
KCNJ10, COL18A1, DDR2, GJB1, COL16A1, COL4A5, MELTF, RHOU, CCND1, NUPR1, HBEGF, CFH, QPCT, EGR2, NR4A1, SERPINE2, P2RX7, NCOA3, ACTA2, MFGE8, APLP1, APOD, SEMA3B, C1QTNF1, ABCA1,
VCAN, BTG2, PADI2, SOX10, PRNP, UNC5B, CRYAB, GATM, SLC16A3, ABCC3, KLF4, CADM4, SPOCK1, AQP1, TGFBI, CLDN11, PSAT1, PLAT, FBXO32, CPM, KCNN4, ADAMTSL4, CPA4, TINAGL1, SLC2A3,
DHRS3, EDNRB, DLC1, OLFML2A, HSPA2, CD44, CSRP1, CACNA1A, IGFBP5, FZD9, MDK, PPFIBP2, ID2, SDC4, DDR1, TNC, TGFB2, THBS1, JUNB, MMP14, COL6A2, FADS1, PRR5L, LGALS1, MYL9,
SERPINB8, VEGFA, ANGPTL4, PLXNA3, CELSR1, MATN2, PDGFB, CD74, NGFR, TSPAN15, SLC2A1, RENBP, CDH19, LAMA5, COL6A3, FSCN1, CDK18, SULF2, PRKCSH, CCL2, TAGLN, FST, LOX, BHLHE40, CYFIP2,
PCDHB16, ARC, DTNA, NR4A2, C3, IFIT2, GFAP, LMTK1, LOXL2, GDF15, TGM2, COL6A1, MRTFA, HR, DDIT4, GAL3ST1, PTGS1, IGFBP2, DPYSL2, FOSB, VLDLR, MYLK, TIMP3, PTPRZ1
